ossifying fibroma
Homo sapiens, Harmonizome dataset DISEASES Text-mining Gene-Disease Association Evidence Scores

A bone benign neoplasm that is located_in the mouth and results_in an overgrowth of gingival tissue due to irritation or trauma. (Human Disease Ontology, DOID_180)

Set type: disease
Association: gene-disease associations from automated text-mining of biomedical literature
Measurement: association by text-mining

Genes (44):
- ERCC6 (ERCC excision repair 6, chromatin remodeling factor)
- CDC73 (cell division cycle 73)
- KDM7A (lysine demethylase 7A)
- GNAS (GNAS complex locus)
- ODAM (odontogenic, ameloblast associated)
- USP6 (ubiquitin specific peptidase 6)
- LEMD3 (LEM domain containing 3)
- HMMR (hyaluronan mediated motility receptor)
- S100A1 (S100 calcium binding protein A1)
- PPP1CC (protein phosphatase 1 catalytic subunit gamma)
- S100A2 (S100 calcium binding protein A2)
- GFER (growth factor, augmenter of liver regeneration)
- PPP1CA (protein phosphatase 1 catalytic subunit alpha)
- JAG2 (jagged canonical Notch ligand 2)
- APOF (apolipoprotein F)
- PPP2CA (protein phosphatase 2 catalytic subunit alpha)
- WWOX (WW domain containing oxidoreductase)
- S100A6 (S100 calcium binding protein A6)
- TP63 (tumor protein p63)
- GNA15 (G protein subunit alpha 15)
- PGRMC1 (progesterone receptor membrane component 1)
- GNA11 (G protein subunit alpha 11)
- S100A4 (S100 calcium binding protein A4)
- JAG1 (jagged canonical Notch ligand 1)
- ALPG (alkaline phosphatase, germ cell)
- ALPP (alkaline phosphatase, placental)
- ALPL (alkaline phosphatase, biomineralization associated)
- PTH (parathyroid hormone)
- ATXN3 (ataxin 3)
- NOTCH1 (notch receptor 1)
- CTSK (cathepsin K)
- BGLAP (bone gamma-carboxyglutamate protein)
- ERBB4 (erb-b2 receptor tyrosine kinase 4)
- S100A9 (S100 calcium binding protein A9)
- DNM2 (dynamin 2)
- THBS1 (thrombospondin 1)
- SMAD3 (SMAD family member 3)
- RUNX2 (RUNX family transcription factor 2)
- S100B (S100 calcium binding protein B)
- CTNNB1 (catenin beta 1)
- PCNA (proliferating cell nuclear antigen)
- NOTCH3 (notch receptor 3)
- HBA2 (hemoglobin subunit alpha 2)
- NOTCH4 (notch receptor 4)
